GO term: regulation of nervous system development
Species: Mus musculus
Database: Gene Ontology annotations
Description: Any process that modulates the frequency, rate or extent of nervous system development, the origin and formation of nervous tissue.
Identifier: GO:0051960
Parent terms: is a regulation of multicellular organismal development
Regulates: regulates nervous system development
Child terms with annotated genes: regulation of myelination (67); regulation of neurogenesis (477); negative regulation of nervous system development (170); positive regulation of nervous system development (366)
Aspect: biological process
Further genes annotated only to more specific terms: 561
Evidence codes: IBA biological aspect of ancestor; IMP mutant phenotype

Genes annotated directly (3):
- Gbx1 (gastrulation brain homeobox 1): involved in, IBA
- Gbx2 (gastrulation brain homeobox 2): involved in, IBA
- Rtn4 (reticulon 4): involved in, IMP PMID:20573699
